# neuron projection maintenance

Organism: Sus scrofa
Source: Gene Ontology annotations
Aspect: biological process
Evidence codes: IBA biological aspect of ancestor; IEA electronic annotation

The organization process that preserves a neuron projection in a stable functional or structural state. A neuron projection is a prolongation or process extending from a nerve cell, e.g. an axon or dendrite.

Genes annotated directly (1):
- KIFBP (kinesin family binding protein): involved in, IBA

Genes annotated directly: involved in, IEA (8):
ABCD2, PSEN1, ABCD1, EPHB2, INS, DCTN1, APP, MAP1A

Identifier: GO:1990535
Synonyms: neuron process maintenance; neuron protrusion maintenance; neuronal cell projection maintenance
Parent terms: is a neuron projection organization
